ERAP1 (Homo sapiens): relations recorded in curated interaction databases

ERAP1 interacts with ADRB2 (BioGRID) [PMID 35192681]; ALK (BioGRID) [PMID 33961781]; APLNR (BioGRID) [PMID 33961781]; APOL2 (IntAct/BioGRID) [PMID 28514442, 33961781]; AQP3 (BioGRID) [PMID 33961781]; BRCA1 (IntAct/BioGRID) [PMID 34591612]; CCR6 (BioGRID) [PMID 33961781]; CD14 (BioGRID) [PMID 33961781]; CFTR (IntAct/BioGRID) [PMID 26618866]; CSNK1G2 (IntAct/BioGRID) [PMID 30021884]; CTSB (BioGRID) [PMID 35831314]; CUL4A (BioGRID) [PMID 32235678]; CXCR4 (BioGRID) [PMID 33961781]; DEFA1 (IntAct/BioGRID) [PMID 28514442, 33961781]; DEFA1B (IntAct/BioGRID) [PMID 28514442, 33961781]; DEPTOR (BioGRID) [PMID 35216969]; DHCR24 (IntAct/BioGRID) [PMID 26186194, 28514442, 33961781]; EDEM3 (BioGRID) [PMID 28366632]; ENO1 (BioGRID) [PMID 22658674]; ERAP2 (BIND) [PMID 15908954]; FAM124B (BioGRID) [PMID 33961781]; FBXO6 (BioGRID) [PMID 32409323]; FPR1 (BioGRID) [PMID 33961781]; GLUL (BioGRID) [PMID 35831314]; GPR17 (BioGRID) [PMID 33961781].
ERAP1 interacts with GPR182 (BioGRID) [PMID 33961781]; GPR45 (BioGRID) [PMID 33961781]; GSK3B (BioGRID) [PMID 30711629]; H3-4 (BioGRID) [PMID 23281010]; HDAC6 (BioGRID) [PMID 29278704]; HLA-B (IntAct/BioGRID) [PMID 26186194, 28514442, 33961781]; HLA-DQB2 (BioGRID) [PMID 26186194]; HSPA8 (BioGRID) [PMID 32687490]; IL6R (IntAct/HPRD) [PMID 12748171]; INS (BioGRID) [PMID 33961781]; KIR2DS2 (BioGRID) [PMID 26186194]; KLK11 (BioGRID) [PMID 26186194, 33961781]; KRTAP19-6 (BioGRID) [PMID 33961781]; LRRC59 (BioGRID) [PMID 34079125]; MAP2K1 (BioGRID) [PMID 35831314]; MFSD4A (BioGRID) [PMID 33961781]; MOV10 (BioGRID) [PMID 22658674]; MUL1 (IntAct/BioGRID) [PMID 28514442, 33961781]; NXF1 (BioGRID) [PMID 22658674]; OPALIN (BioGRID) [PMID 33961781]; P2RY8 (BioGRID) [PMID 26186194]; PDIA4 (BioGRID) [PMID 34079125]; PDLIM7 (BioGRID) [PMID 35831314]; PLD4 (BioGRID) [PMID 35007762]; PLEKHA4 (BioGRID) [PMID 31091453].
ERAP1 interacts with PRKN (BioGRID) [PMID 35509820]; PRNP (BioGRID) [PMID 36543142]; RHOA (BioGRID) [PMID 35831314]; ROMO1 (IntAct/BioGRID) [PMID 28514442, 33961781]; SCGB1D4 (IntAct/BioGRID) [PMID 28514442, 33961781]; SEC61B (BioGRID) [PMID 34079125]; SF1 (BioGRID) [PMID 35831314]; SIAE (BioGRID) [PMID 26186194]; SLAMF1 (BioGRID) [PMID 26186194]; SLC15A1 (BioGRID) [PMID 33961781]; SLC16A10 (IntAct/BioGRID) [PMID 28514442]; STARD10 (BioGRID) [PMID 35831314]; SYNE3 (BioGRID) [PMID 34079125]; TGOLN2 (BioGRID) [PMID 35696571]; TMEM106B (BioGRID) [PMID 33545068]; TMEM205 (BioGRID) [PMID 33961781]; TMEM87A (IntAct/BioGRID) [PMID 28514442, 33961781]; TNFRSF1A (BIND/IntAct/HPRD) [PMID 12189246]; TRIM67 (BioGRID) [PMID 36215168]; USP20 (IntAct/BioGRID) [PMID 30021884]; WEE2-AS1 (BioGRID) [PMID 36168628]; YES1 (BioGRID) [PMID 35831314]; ZMYM3 (IntAct/BioGRID) [PMID 30021884]; ZRANB1 (BioGRID) [PMID 35944360].
ERAP1 is in a complex with ERAP2 (CORUM) [PMID 15908954].